Organism: Drosophila melanogaster
Source: Alliance of Genome Resources disease annotations
Evidence codes: IEA electronic annotation

Associated genes (1):
- CG30016 (uncharacterized protein): implicated via orthology, IEA based on TTR (Hsa)

Disease: carpal tunnel syndrome 1
A carpal tunnel syndrome that has material basis in heterozygous mutation in the TTR gene on chromosome 18q12.1.
Identifier: DOID:0070466
Synonyms: CTS1
Parent terms: is a autosomal dominant disease; is a carpal tunnel syndrome
